mitochondrial tRNA modification
Sus scrofa, Gene Ontology annotations

The covalent alteration of one or more nucleotides within a mitochondrial tRNA molecule to produce a mitochondrial tRNA molecule with a sequence that differs from that coded genetically.

Identifier: GO:0070900
Parent terms: is a tRNA modification; is a mitochondrial tRNA processing; is a mitochondrial RNA modification
Child terms with annotated genes: mitochondrial tRNA wobble uridine modification (2); mitochondrial tRNA methylation (3); mitochondrial tRNA pseudouridine synthesis (2); mitochondrial tRNA thio-modification (1)
Aspect: biological process
Evidence codes: IBA biological aspect of ancestor; IEA electronic annotation

Genes annotated directly (3):
- CDK5RAP1 (CDK5 regulatory subunit associated protein 1): involved in, IBA
- GTPBP3 (GTP binding protein 3, mitochondrial): involved in, IEA
- TRIT1 (tRNA isopentenyltransferase 1): involved in, IEA

Further genes annotated to more specific terms (7):
- HSD17B10 (hydroxysteroid 17-beta dehydrogenase 10)
- MTO1 (mitochondrial tRNA translation optimization 1)
- RPUSD4 (RNA pseudouridine synthase D4)
- TRMT10C (tRNA methyltransferase 10C, mitochondrial RNase P subunit)
- TRMT5 (tRNA methyltransferase 5)
- TRMU (tRNA mitochondrial 2-thiouridylase)
- TRUB2 (TruB pseudouridine synthase family member 2)
